Compound: CARBIDOPA
Species: Homo sapiens
Database: Probes & Drugs

Targets (19):
- LCK (LCK proto-oncogene, Src family tyrosine kinase): cellular pActivity 5.17
- KDM4E (lysine demethylase 4E): biochemical pActivity 5.65
- HPGD (15-hydroxyprostaglandin dehydrogenase): biochemical pActivity 4.57
- MAPT (microtubule associated protein tau): biochemical pActivity 4.65
- CYP1A2 (cytochrome P450 family 1 subfamily A member 2): biochemical pActivity 5.1
- REP: biochemical pActivity 5.45
- ALOX15 (arachidonate 15-lipoxygenase): biochemical pActivity 5.4
- FYN (FYN proto-oncogene, Src family tyrosine kinase): cellular pActivity 5.43
- HSD17B10 (hydroxysteroid 17-beta dehydrogenase 10): biochemical pActivity 4.7
- MAPK1 (mitogen-activated protein kinase 1): biochemical pActivity 7.4
- POLB (DNA polymerase beta): biochemical pActivity 4.05
- FBXO3 (F-box protein 3): biochemical pActivity 4.78
- TDP1 (tyrosyl-DNA phosphodiesterase 1): biochemical pActivity 5.95
- ALDH1A1 (aldehyde dehydrogenase 1 family member A1): biochemical pActivity 4.62
- THPO (thrombopoietin): biochemical pActivity 4.6
- LMNA (lamin A/C): biochemical pActivity 4.9
- CYP3A4 (cytochrome P450 family 3 subfamily A member 4): biochemical pActivity 4.4
- FFP: biochemical pActivity 4.33
- DDC (dopa decarboxylase): inhibitor; drug target
